Organism: Homo sapiens
Source: GenCC gene-disease validity submissions

Genes (2):
- NBAS (NBAS subunit of NRZ tethering complex): strong (autosomal recessive, Labcorp Genetics (formerly Invitae)) PMID:26073778 PMID:26541327; supportive (autosomal recessive, Orphanet) PMID:26073778
- RINT1 (RAD50 interactor 1): supportive (autosomal recessive, Orphanet) PMID:31204009

Disease: infantile liver failure syndrome 2
Identifier: MONDO:0014659
